Organism: Mus musculus
Source: miEAA, GO Annotations indirect mature

microRNAs (2):
- mmu-let-7b-5p
- mmu-miR-3095-3p

microRNA set: mitochondrial ATP transmembrane transport (GO:1990544)
